Organism: Xenopus tropicalis
Source: Alliance of Genome Resources disease annotations
Evidence codes: IEA electronic annotation

Associated genes (10):
- aire (autoimmune regulator): implicated via orthology, IEA based on Aire (Mmu)
- apoa4 (apolipoprotein A4): marker via orthology, IEA based on APOA4 (Hsa)
- cd86 (T-lymphocyte activation antigen CD86): implicated via orthology, IEA based on Cd86 (Mmu)
- cst8 (cystatin-C): marker via orthology, IEA based on CST3 (Hsa)
- ctsb (cathepsin B): marker via orthology, IEA based on CTSB (Hsa)
- gdnf (glial cell derived neurotrophic factor): marker via orthology, IEA based on GDNF (Hsa)
- hcrt (hypocretin (orexin) neuropeptide precursor): marker via orthology, IEA based on HCRT (Hsa)
- LOC100498318 (cystatin-like): marker via orthology, IEA based on CST3 (Hsa)
- pmp22 (peripheral myelin protein 22): implicated via orthology, IEA based on PMP22 (Hsa)
- XB990108 (cystatin-like): marker via orthology, IEA based on CST3 (Hsa)

Disease: Guillain-Barre syndrome
An autoimmune disease of peripheral nervous system that causes body's immune system to attack part of the peripheral nervous system.
Identifier: DOID:12842
Synonyms: acute autoimmune neuropathies; Acute Autoimmune Neuropathy; Acute Infectious Polyneuritis; acute infective polyneuritis; Acute Inflammatory Demyelinating Polyradiculoneuropathy; acute inflammatory demyelinating polyradiculopathy
Parent terms: is a autoimmune disease of peripheral nervous system; is a syndrome; is a polyradiculoneuropathy
